# pyridoxal phosphatase activity

Organism: Saccharomyces cerevisiae S288C
Source: Gene Ontology annotations
Aspect: molecular function
Evidence codes: IDA direct assay

Catalysis of the reaction: pyridoxal 5'-phosphate + H2O = pyridoxal + phosphate.

Genes annotated directly (1):
- YOR131C (putative haloacid dehalogenase-like hydrolase): enables, IDA PMID:26071590

Identifier: GO:0033883
Parent terms: is a phosphatase activity
